PMC3193279__F1
Homo sapiens, Harmonizome dataset PFOCR Pathway Figure Associations 2023

VEGF Signaling Pathway within endothelial cells (Pathway Figure Optical Character Recognition, )

Study: PMC3193279
Link: https://pfocr.wikipathways.org/figures/PMC3193279__F1.html
Set type: pathway

Genes (15):
CRK, CSK, FGF2, FLT1, FRS2, GRB2, ITGAV, KDR, NOS3, PIGF, PTPN1, RAF1, SOS1, TIMP3, VEGFB
